Disease: Meckel syndrome 8
Species: Mus musculus
Database: Alliance of Genome Resources disease annotations
Description: A Meckel syndrome that has material basis in an autosomal recessive mutation of the TCTN2 gene on chromosome 12q24.31.
Identifier: DOID:0070122
Synonyms: Meckel-Gruber syndrome, type 8; Meckel syndrome type 8; MKS8
Parent terms: is a Meckel syndrome
Evidence codes: IEA electronic annotation

Associated genes (1):
- Tctn2 (tectonic family member 2): implicated via orthology, IEA based on TCTN2 (Hsa)
